Organism: Rattus norvegicus
Source: miEAA, GO Annotations indirect mature

microRNAs (1):
rno-miR-378a-3p

microRNA set: pyruvate metabolic process (GO:0006090)
